Organism: Homo sapiens
Source: DisGeNET, curated associations
Class: Disease or Syndrome

Associated genes (12):
- MTHFR (methylenetetrahydrofolate reductase): score 0.31; CTD; 1 papers
- PLAT (plasminogen activator, tissue type): score 0.31; CTD; 9 papers
- CAT (catalase): score 0.30; CTD; 1 papers
- EPO (erythropoietin): score 0.30; CTD; 1 papers
- FGA (fibrinogen alpha chain): score 0.30; CTD; 1 papers
- KLKB1 (kallikrein B1): score 0.30; CTD; 1 papers
- PLAU (plasminogen activator, urokinase): score 0.30; CTD; 6 papers
- TBXA2R (thromboxane A2 receptor): score 0.30; CTD; 1 papers
- THBD (thrombomodulin): score 0.30; CTD; 1 papers
- XDH (xanthine dehydrogenase): score 0.30; CTD; 1 papers
- MERTK (MER proto-oncogene, tyrosine kinase): score 0.30; CTD; 1 papers
- DAB2IP (DAB2 interacting protein): score 0.30; CTD; 1 papers

Disease: Pulmonary Thromboembolisms
UMLS: C0524702
